Disease: Malignant Hypothermia
Species: Rattus norvegicus
Database: Rat Genome Database disease ontology annotations
Identifier: DOID:9002119
Synonyms: Hypothermia due to anesthetic; Malignant hypothermia due to anesthesia
Parent terms: is a Hypothermia
Evidence codes: ISO sequence orthology

Genes annotated directly (1):
- Ryr1 (ryanodine receptor 1): ISO from ClinVar PMID:14732627
